Transcription factor: HOXD1 (homeobox D1)
Species: Homo sapiens
Database: ChEA3 tissue library, adipose
Content: genes co-expressed with the factor in samples of this tissue

Co-expressed genes (300):
RP11-577H5.1, RP11-498D10.8, RP11-122L4.2, RAC1, SPMIP4, POTEM, RP11-478C6.6, CTD-3018O17.5, TMEM185AP1, CALML4, RP1-37N7.5, BSNDP3, STRCP1, RP11-141C7.3, TAGLN2, POTEG, TMEM109, S100A10, GNB1, CMTM3, CCDC188, IGKV2OR22-4, FRG1BP, RP11-514P8.7, STING1,
GIPC2, CHODL, PTGES3, ARL2BP, HNRNPUL2, CLEC14A, PPP2CB, RIOX2, GNG11, DTNBP1, ESAM, GPRC5B, CXCL12, FLOT1, CHMP4B, LPCAT4, ARMCX7P, CMTM8, ITM2A, CD34, CLIC2, CCL13, HHEX, ADPRH, PLVAP,
FBXW4, CYYR1, RALB, ADGRL4, FKBP1A, LAPTM4A, REEP5, CTD-3105H18.16, VAMP5, JAM2, RP11-326A19.5, APH1A, C1GALT1C1L, MEOX1, NRM, RAMP2, MT-ND2, RBM22, EMCN, RP11-241F15.1, MYCT1, S1PR1, YWHAH, CA4, MBD2,
CCL14, MYL12B, TSPAN12, RP11-75L1.2, RP11-798K23.5, MFNG, CNOT8, ST6GALNAC1, LGALS3, FANCL, EFNA1, AIDA, VAMP3, SYPL1, MMRN2, SPCS2, RHEBL1, SRI, YWHAB, YWHAE, HLA-DOB, MEAF6, OLFM1, SLC66A3, POU2AF2,
PTPN18, AP1S2, AQP1, RGL2, NRN1, CTDSP1, LPAR6, PHF11, BANF1, MAPK3, ANXA11, RAMP3, NDFIP1, RP4-635E18.9, TPRG1L, HMGB1, RP11-872D17.8, POPDC2, TMEM50B, CDC16, C20orf202, RBP7, PDLIM1, NPIPB1P, PGRMC2,
HMGN2, TMEM200B, DUTP6, GIMAP6, ENPP2, RP4-798A17.5, PLD2, PKN3, GNAI2, CAPZB, HLA-E, TNFSF12, GEMIN8, MED10, SUMO3, HVCN1, NMNAT3, C9orf40, AIF1L, CEMP1, GABARAPL2, ASPRV1, ECSCR, TNFSF10, CRYGS,
DAZAP2, HEBP1, CCDC178, UBE2R2, CAPN11, GDPD3, MEOX2, PLS3, RP11-572P18.1, RASSF1, APLNR, POU2AF3, IL33, AC006449.1, AC006449.2, JAZF1, CTA-963H5.5, KCTD10, VIP, HOXC4, C1orf115, TM4SF18, PXN, PCNP, HEY1,
PITPNB, COX4I2, ECRG4, GPR160, DNAJC8, RBM3, ATF4, CNPPD1, MORF4L1, RP11-730A19.9, H1-0, TCHP, SGCE, TMIE, LYRM9, GNGT2, PABIR2, RASL12, TTC31, HESX1, FN3KRP, NDRG2, HPF1, SBDS, NFYB,
CBX7, CAVIN1, TMEM50A, ARHGEF15, ARLN, PEA15, PPCS, PLAAT1, FXYD5, CAV1, TPD52L2, HNRNPH3, GTF2IP1, RP11-8H2.1, AKIRIN2, SH3BGRL, GDF10, APOL3, FEZ2, RFXAP, CLEC2B, COMMD7, KCNS3, EIF2B1, HDAC7,
FAM167B, IFNGR2, RPA1, NAPSB, ELK3, PDCL3P4, TSN, GRK5, PDE6G, RP11-693N9.2, CRTC2, NMUR2, TSLIG3B, AVPR2, POLR3GL, MRFAP1, SMARCE1, CTSO, CPNE2, HNRNPD, ANXA7, PNMA3, GTF2H4, RALA, CD300LG,
PARL, GPC3, ARHGAP42, UBE2E3, CTNNBIP1, C2CD4C, NEK3, AC110615.1, GPIHBP1, AC069282.6, ICAM2, DUT, UPF3A, FBXO7, NMI, CLDND1, CBX2, CHMP3, SRSF9, ZNF706, MT-CO1, ARL6IP6, TMEM44, PSMB8, HOXB3,
BCAP29, LTO1P1, CTBP2, DEK, TDRD10, PSMG2, LSM14A, N4BP2L1, CHKB, GIMAP7, KHDRBS1, TSPAN15, TMEM273, LRRC70, SPNS2, RPIA, HABP4, PSMC5, CAPNS1, OR2S1P, GIMAP8, MCM7, SOX7, ZNF251, FLI1
